Organism: Homo sapiens
Source: Harmonizome dataset GeneRIF Biological Term Annotations
Set type: biological term
Association: gene-biological term associations from literature-supported statements describing functions of genes
Measurement: association by literature curation

Genes (12):
- COL1A2 (collagen type I alpha 2 chain)
- MMP9 (matrix metallopeptidase 9)
- PRELP (proline and arginine rich end leucine rich repeat protein)
- COL1A1 (collagen type I alpha 1 chain)
- BMP2 (bone morphogenetic protein 2)
- FBLN1 (fibulin 1)
- MMP3 (matrix metallopeptidase 3)
- ZEB2 (zinc finger E-box binding homeobox 2)
- MMP1 (matrix metallopeptidase 1)
- FGF10 (fibroblast growth factor 10)
- CHM (CHM Rab escort protein)
- ZNF469 (zinc finger protein 469)

Gene list: sclera
The tough white outer coat of the eyeball, covering approximately the posterior five-sixths of its surface, and continuous anteriorly with the cornea and posteriorly with the external sheath of the optic nerve. (BRENDA Tissue and Enzyme Source Ontology, BTO_0001606)
